Organism: Homo sapiens
Source: DIANA-TarBase v9

Targets supported by qCLASH (1):
SSH1

microRNA: hsa-miR-6857-3p
